Phenotype: establishment or maintenance of epithelial cell apical/basal polarity
Species: Danio rerio
Database: ZFIN single-gene phenotypes, by affected structure or process
Description: Any cellular process that results in the specification, formation or maintenance of the apicobasal polarity of an epithelial cell.
Identifier: GO:0045197
Parent terms: is a establishment or maintenance of apical/basal cell polarity
Child terms with annotated genes: establishment of epithelial cell apical/basal polarity (3); maintenance of epithelial cell apical/basal polarity (5)
Aspect: biological process

Genes whose perturbation gives this phenotype (4):
- pard3ab (par-3 family cell polarity regulator alpha, b): (disrupted) AB + MO1-pard3ab ZDB-PUB-040325-1
- pals1a (protein associated with LIN7 1, MAGUK p55 family member a): (process quality) TU + MO1-pals1a ZDB-PUB-141203-60
- egfl7 (EGF like domain multiple 7): (disrupted) s843Tg + MO1-egfl7 ZDB-PUB-080226-10
- epb41l5 (erythrocyte membrane protein band 4.1 like 5): (process quality) epb41l5<b781/b781> ZDB-PUB-080209-7

Further genes annotated to more specific terms (6):
- cdh2 (cadherin 2, type 1, N-cadherin (neuronal))
- dnaaf11 (dynein axonemal assembly factor 11)
- lama1 (laminin subunit alpha 1)
- lin7c (lin-7 cell polarity scaffold C)
- prkci (protein kinase C, iota)
- rras (RAS related)
